regulation of protein tyrosine kinase activity
Mus musculus, miEAA, miRPathDB GO Biological process mature

microRNAs (1):
- mmu-miR-3078-5p
